Organism: Mus musculus
Source: miEAA, miRPathDB GO Biological process mature

microRNAs (1):
mmu-miR-27a-5p

microRNA set: positive regulation of developmental growth
